Organism: Bos taurus
Source: Gene Ontology annotations
Aspect: biological process
Evidence codes: IEA electronic annotation

Genes annotated directly (2):
- SLC19A2 (solute carrier family 19 member 2): involved in, IEA
- SLC19A3 (solute carrier family 19 member 3): involved in, IEA

GO term: pyridoxine transport
The directed movement of pyridoxine into, out of or within a cell, or between cells, by means of some agent such as a transporter or pore. Pyridoxine, 2-methyl-3-hydroxy-4,5-bis(hydroxymethyl)pyridine, is one of the vitamin B6 compounds. Pyridoxal, pyridoxamine and pyridoxine are collectively known as vitamin B6, and are efficiently converted to the biologically active form of vitamin B6, pyridoxal phosphate.
Identifier: GO:0031923
Parent terms: is a organic hydroxy compound transport; is a vitamin B6 transport
